GO term: sphingosine N-acyltransferase activity
Species: Rattus norvegicus
Database: Gene Ontology annotations
Description: Catalysis of the reaction: acyl-CoA + sphingosine = CoA + N-acylsphingosine.
Identifier: GO:0050291
Synonyms: ceramide synthase activity; dihydroceramide synthase activity
Parent terms: is a acyltransferase activity, transferring groups other than amino-acyl groups
Aspect: molecular function
Evidence codes: IBA biological aspect of ancestor; IEA electronic annotation; ISO sequence orthology

Genes annotated directly (4):
- Cers4 (ceramide synthase 4): enables, IEA; IBA; ISO
- Cers6 (ceramide synthase 6): enables, IEA; IBA; ISO
- Gdf1 (growth differentiation factor 1): enables, IEA
- Tlcd3b (TLC domain containing 3B): enables, ISO

Genes annotated directly: enables, IEA; ISO (4):
Cers1, Cers2, Cers3, Cers5
